# autosomal dominant intellectual developmental disorder 34

Organism: Homo sapiens
Source: Rat Genome Database disease ontology annotations
Evidence codes: IAGP association of genotype and phenotype

An autosomal dominant intellectual developmental disorder that has material basis in an autosomal dominant mutation of the CERT1 gene on chromosome 5q13.3.

Genes annotated directly (1):
- CERT1 (ceramide transporter 1): IAGP from ClinVar; IAGP from OMIM; IAGP from ClinVar PMID:25363768; 3 more

Identifier: DOID:0070064
Synonyms: autosomal dominant mental retardation 34; autosomal dominant non-syndromic intellectual disability 34; CERTRA syndrome; intellectual disability, autosomal dominant 34; MRD34; NEDHSF
Parent terms: is a autosomal dominant intellectual developmental disorder
